Organism: Mus musculus
Source: MSigDB 2026.2.Mm, GO biological process

Members (6):
- Fcer1g (Fc receptor, IgE, high affinity I, gamma polypeptide)
- Fcer2a (Fc receptor, IgE, low affinity II, alpha polypeptide)
- Fcgr2b (Fc receptor, IgG, low affinity IIb)
- Fcgr4 (Fc receptor, IgG, low affinity IV)
- Fcmr (Fc fragment of IgM receptor)
- Ighe (Immunoglobulin heavy constant epsilon)

Set: GOBP_FC_RECEPTOR_MEDIATED_IMMUNE_COMPLEX_ENDOCYTOSIS
Fc receptor-mediated immune complex endocytosis
Exact source: GO:0160006
